Organism: Homo sapiens
Source: DisGeNET, all sources
Class: Disease or Syndrome

Score 0.3 or more (15):
- ESR1 (estrogen receptor 1)
- IGF1 (insulin like growth factor 1)
- MMP2 (matrix metallopeptidase 2)
- CTC1 (CST telomere replication complex component 1)
- ALPL (alkaline phosphatase, biomineralization associated)
- CYP27A1 (cytochrome P450 family 27 subfamily A member 1)
- DHCR7 (7-dehydrocholesterol reductase)
- GC (GC vitamin D binding protein)
- KCNMA1 (potassium calcium-activated channel subfamily M alpha 1)
- LRP2 (LDL receptor related protein 2)
- SLC20A1 (solute carrier family 20 member 1)
- SLC5A6 (solute carrier family 5 member 6)
- ANKRD11 (ankyrin repeat domain 11)
- CYP2R1 (cytochrome P450 family 2 subfamily R member 1)
- PHOSPHO1 (phosphoethanolamine/phosphocholine phosphatase 1)

Score 0.1 to 0.3 (228):
CYP19A1, PPARG, COL1A1, LRP5, NOTCH2, FBN1, FSHR, CAV1, COL1A2, GBA1, GTF2I, LMNA, PLS3, PROP1, PTPN11, PYCR1, SLC20A2, STAT3, B3GAT3, SBDS, ADCY10, GNPTAB, EFL1, CREB3L1, GORAB,
ATP7A, AVP, CCND1, BGLAP, BMP2, BRAF, BTF3P11, RUNX2, SERPINH1, SCARB2, COL7A1, CTNNB1, CTSK, DDOST, DMD, DUSP6, ELANE, ELN, ENG, ERCC2, ERCC3, EXT2, FBN2, FGF8, FGFR1,
FGFR2, FLG, FOS, NR5A1, FUT8, GATA1, GFI1, GLI2, GNAS, GNRH1, GNRHR, GPR35, GTF2E2, HPGD, HRAS, HSD17B4, IL1A, IL1B, IL6, IL17A, ANOS1, KCNJ1, KISS1, KRAS, LIFR,
LIMK1, MECP2, MEN1, MGAT2, MMP1, MMP14, MST1, MTAP, NAGA, NFATC1, TONSL, NPR2, NRAS, TNFRSF11B, OTX2, P4HB, PDGFRB, PEX6, PLOD2, PMM2, POU1F1, PRKACA, PRKAR1A, PRLR, PSAP,
PSMB8, PTH, PTH1R, PURA, ALDH18A1, RFC2, RPL11, SKI, SLC12A1, SLC34A1, SMARCD2, SMPD1, SOX3, SRP54, STAT1, TAC3, TACR3, TAF1, TCF4, TNF, TRPS1, SLC35A2, UROS, VDR, BEST1,
CLIP2, RNF113A, USP9X, GNPAT, TNFSF11, DCHS1, EED, GPAA1, TNFRSF11A, DPM2, HESX1, FGF17, PLOD3, BAZ1B, AIP, SLC7A7, BMP15, GCM2, NHERF1, COG1, HS6ST1, RECQL4, CRIPT, EIF2AK3, CHST3,
ADAMTS2, GTF2IRD1, ADAMTSL2, PLEKHM1, SEC24D, MAFB, FARSB, IRX5, ZMPSTE24, TCIRG1, CRTAP, AGPAT2, AFG3L2, POLR3A, B4GALT7, EXOC6B, SPIDR, ATP6V0A2, NSMF, PHGDH, SLC17A5, BSCL2, TBL2, PSMC3IP, PSAT1,
SMARCAL1, GEMIN4, PDE11A, SOST, MLXIPL, MBTPS2, PIGT, MAGEL2, RNF125, FKBP14, TMEM38B, TRPV6, CHD7, IARS2, WDR11, MRPS22, NUP107, PROK2, FKBP10, CDH23, SLC39A8, XYLT2, P3H1, NSD1, GZF1,
CDC73, FAT4, ALG13, STN1, DCAF17, SPRY4, TUBB6, KISS1R, COX4I2, PIGY, LHX4, RSPRY1, TMEM67, SLC39A13, ANTXR2, PROKR2, DNAJC21, MPLKIP, SGMS2, TAPT1, ANO5, CAVIN1, UNC80, SH3PXD2B, CCDST,
IFITM5, GTF2H5, RNU4ATAC

Score below 0.1, mostly text-mined (602):
APOE, CCL2, KL, DKK1, GH1, MBL2, MAPK1, SH3BP2, MBL3P, CALCA, DMP1, P2RX7, TLR2, TRPV1, FGF23, TRAP, CBL, IL10, LEP, BRD2, TRAF6, FGF21, ACP5, AKT1, CD6,
CD38, CRK, MAPK14, ACE, GABPA, IFNG, IL1RN, IL11, MMP9, NFE2L2, PTHLH, AIMP2, GRAP2, AHSA1, RNF19A, POLDIP2, AGT, AR, CALCR, CD40LG, CSF1, CSF3, EPHB2, GJA1, HSPD1,
MGP, MYD88, SERPINE1, PRL, SLIT3, SPP1, ADIPOQ, SATB2, SIRT1, SIRT6, IL23A, ATP6V1H, FBLIM1, GOPC, HAMP, NLRP3, PTRH1, MIR146A, MIR21, MIR29A, ABO, ACTB, AHR, ALB, APP,
ATF4, ATM, BMI1, BMP4, CASR, CD40, CNR2, CRP, CRYGD, CST3, CYP27B1, DDIT3, EPO, F2RL1, PTK2B, FCGR2B, FGF2, FSHB, MSTN, GIP, NR3C1, GSK3B, HBZ, HIF1A, HMOX1,
HPD, HSD11B1, HSD11B2, IKBKB, IL15, LGALS3, LGALS8, SMAD1, CD46, MFGE8, MTHFR, MYC, NPY, P2RX1, P2RX3, P2RX4, P2RX5, P2RY1, P2RY2, PAX5, PECAM1, SERPINA1, PIK3CA, PIK3CB, PIK3CD,
PIK3CG, PLCG2, PTGS2, RELA, RPS6KA3, CCL3, SHBG, SLA, SRC, SRY, SYT1, TFRC, TGFB1, TRAF3, TSC1, UCP1, WNT1, ZFP36, GDF5, NCOA1, TNKS, TNFRSF25, TNFSF13, CCN6, RGN,
P2RX6, IL32, MSC, S1PR2, TNFSF15, ABCB6, SEMA3A, ANP32B, TNFSF13B, PPARGC1A, KIF3A, P2RX2, SIRT3, AGO2, VSX1, FOXP3, HSPA14, EMCN, TRPV4, NOD2, GORASP1, WNK1, IL33, DNER, CD109,
ZNF384, ASXL1, FNDC5, MIR451A, P2RX5-TAX1BP3, NAT2, ABCA1, ACR, ADORA2B, AGER, AGTR1, AHSG, ALDH2, AMBP, AMELX, FAS, BMAL1, STS, ART4, BCL6, BGN, PRDM1, BMP3, BMP6, BMP7,
BRCA1, BRCA2, ZFP36L1, TSPO, C4BPA, CAMP, CASP1, CASP3, CASP8, RUNX1, RUNX3, CBS, CD28, ENTPD1, CD44, CD74, CDKN1A, CDX2, CFTR, CHAD, CHRM3, CHRNA4, CCR1, CCR3, ACKR2,
CNR1, CREBBP, CREM, CRX, CSF1R, CSF2, CTLA4, CTNS, CUX1, CYP2B6, CYP11A1, DCN, DLX3, DNMT3B, DOK1, DPAGT1, TSC22D3, DUSP2, DYRK1A, S1PR1, EGFR, EGR2, EPAS1, ERBB2, ESR2,
ESRRG, ETV6, MECOM, FABP4, FASN, FCGR3A, FGFR3, FHL2, FOXO3, FN1, MTOR, FTH1, KAT2A, GGCX, GGT1, GHR, CXCR3, FFAR1, FFAR2, GRN, CXCL2, GTF2H1, HBA1, HBA2, HFE,
HGF, HLA-B, NR4A1, HOXC6, HP, PRMT1, HES1, HSPA1A, HSPA1B, HSPA2, HSPA6, ICAM1, IDH2, IFRD1, IGFALS, IGFBP1, IL3, IL4, IL7, CXCL8, IL9, IL13, IL18, IRF4, KRT8,
LCN2, LDLR, LEPR, LGALS1, LIMS1, LRP4, LRP6, SMAD3, SMAD6, SMAD7, MAOA, MET, MFAP2, CIITA, MIF, CXCL9, MAP3K10, MMP8, MMP13, MPO, MPST, MST1R, MT-CO2, NCK1, NFKB2,
NOS2, NOS3, NOTCH1, NOTCH3, CCN3, NT5E, OAS3, OSM, CLDN11, OXA1L, PRDX1, PAH, PCNA, PDK4, PIK3R1, PIK3R2, PKD1, PKD2, PLCG1, PLG, PRRX1, PON1, PPARA, PRKAA1, PRKAA2,
PRKAB1, PRKG2, MAPK8, MAP2K1, MAP2K6, MAP2K7, PRNP, PSG5, PYY, PTEN, PTN, PTPN2, PTPRA, RARRES2, KDM5A, RBP4, RCN1, REN, RGS12, RNU1-4, RPL29, RPS19, RRBP1, S100A4, S100A8,
S100A9, S100A12, SCN8A, SCT, CXCL12, SFRP5, SGK1, PMEL, SLC2A1, SLC5A2, SLC6A4, SOX9, SULT2A1, SYK, TAT, PRDX2, TGFBR1, TGM2, THAS, THBD, THY1, KLF10, TNFRSF1B, TNXB, TP53,
HSP90B2P, TXN, TYROBP, VIM, VIP, WNT3, WNT5A, WNT10B, CXCR4, SEMA3B, TFEB, ARHGEF5, FOSL1, TAM, PIP5K1B, SOCS1, IRS2, DLK1, TRIM24, IL18R1, SOCS2, SPHK1, SQSTM1, TIMELESS, SOCS3,
RHBDL1, DOK2, PSTPIP2, USP6, IL33R, SLC33A1, XPR1, MAPKAPK2, PPIG, IL27RA, PTGES, CLOCK, SART3, HDAC4, PIEZO1, KEAP1, RB1CC1, NR1H4, ABI1, DPP3, EDIL3, EBI3, PRMT3, KCNMB2, STUB1,
AKR1A1, YAP1, PRMT5, SEMA4D, KHDRBS1, GNA13, TOB2, CYSLTR1, IMMT, DUSP14, ADAMTS5, WDHD1, WIF1, VSIG4, CILK1, RAB3GAP1, TPX2, ANGPTL2, BRD4, RBFOX2, SMUG1, NUP62, IL17RA, SLC39A6, ASF1A,
ERAL1, HAVCR1, ACAD8, SND1, KCNMB3, IL37, IL17B, OSTM1, SETD2, PYCARD, SNX10, ERVW-1, IL20, IL22, ADIPOR1, DCTN4, PLEKHO1, CRBN, WNT16, KLF13, IL17D, IMMTP1, TLR9, TREM1, EGLN1,
P4HTM, MSTO1, FBXW7, LGR4, SLC39A4, LIMS2, NGLY1, TXLNG, DEFB103B, TEX11, NCOA5, IL21, HIVEP3, ACE2, TGIF2, DEPTOR, P2RY12, AGXT2, VKORC1, CARD14, RHBDF2, RIOX1, AGBL2, DOK3, WLS,
ARMC9, TET1, PPP1R2C, WNT10A, DCSTAMP, RNF146, QRFPR, ASCC2, FNDC1, TRIM63, ORAI1, DOCK7, SCIN, RSAD2, RPS19BP1, NLRP12, MYSM1, C1QTNF4, MRGPRF, CIMAP3, DOCK11, IGSF23, GPBAR1, GLIS3, PIKFYVE,
MPEG1, ATP6V0D2, IL27, SLC13A5, RSPO1, STING1, MIR100, MIR106B, MIR10B, MIR130A, MIR132, MIR140, MIR155, MIR185, MIR188, MIR19B1, MIR203A, MIR214, MIR23B, MIR296, MIR29B1, MIR29B2, MIR30B, MIR31, MIR33A,
MIR34A, DEFB103A, MIR151A, MIR325, MIR335, MIR376C, MIR384, MIR496, MIR497, MIR503, TSG1, GGTLC5P, GGTLC3, GGT2P, CCR2, GGTLC4P, MIR885, MIR543, MIR1234, LINC01672, COMMD3-BMI1, PGR-AS1, LOC102724560, PERCC1, LRP1-AS,
MTCO2P12, LINC02605

Disease: Osteopenia
UMLS: C0029453
